Organism: Homo sapiens
Source: Enrichr library Jensen DISEASES
Set type: genes associated with a disease
Resource: http://diseases.jensenlab.org/

Genes (25):
- CLDN11 (claudin 11)
- STAB2 (stabilin 2)
- YBX1 (Y-box binding protein 1)
- CENPV (centromere protein V)
- KRT24 (keratin 24)
- IL10 (interleukin 10)
- YBX3 (Y-box binding protein 3)
- TLR1 (toll like receptor 1)
- EPHA5 (EPH receptor A5)
- MAPK1 (mitogen-activated protein kinase 1)
- CD4 (CD4 molecule)
- DDX41 (DEAD-box helicase 41)
- 5S
- RHOBTB2 (Rho related BTB domain containing 2)
- IL6 (interleukin 6)
- CYP26A1 (cytochrome P450 family 26 subfamily A member 1)
- CLPX (caseinolytic mitochondrial matrix peptidase chaperone subunit X)
- MRRF (mitochondrial ribosome recycling factor)
- CFHR1 (complement factor H related 1)
- CYTIP (cytohesin 1 interacting protein)
- TLR2 (toll like receptor 2)
- BLZF1 (basic leucine zipper nuclear factor 1)
- CD40LG (CD40 ligand)
- CXCL13 (C-X-C motif chemokine ligand 13)
- NRSN1 (neurensin 1)

Gene list: Lyme disease
